blood vessel maturation (GO:0001955)
Mus musculus, miEAA, GO Annotations indirect mature

microRNAs (15):
mmu-miR-1264-3p mmu-miR-149-5p mmu-miR-155-5p mmu-miR-17-5p mmu-miR-181a-5p mmu-miR-195a-5p mmu-miR-205-5p mmu-miR-21a-5p mmu-miR-223-3p mmu-miR-30e-5p mmu-miR-338-5p mmu-miR-340-5p mmu-miR-362-5p mmu-miR-451a mmu-miR-497a-5p
